# Breast_Abba05_183genes

Organism: Homo sapiens
Source: GeneSigDB
Tissue: Breast
Study organism: Human
Platform: SAGE
Source paper: PMID 15762987, SuppTable41

Additional File 4. Cross-platform comparison of the up-modulated transcripts in ERà (+) breast carcinomas.

Genes (181):
TCEAL4, BTG2, PDCD4, LAMP5, RARA, IRS1, THBS4, PLAAT3, BHLHE40, CD46, BCL2, LAT, ADGRB2, HNRNPA1, AR, KIF12, GSTM3, HSD17B4, KCTD3, JADE2, HSPB1, NTN4, FOXA1, SYTL4, RGS5,
MPP7, LEO1, PRKAR2B, SPARCL1, TRAK1, DACH1, ESR1, PPP2CA, WWP1, ZNF552, MYOF, FLNB, TPBG, MYLIP, NHSL3, DHX34, GSTZ1, MYB, KIAA0232, LRP2, STK39, MUC1, ASAH1, NSF, EVL,
ITGBL1, VAV3, REEP6, WFDC2, CCNG2, SH3BGRL, MYO6, EMP2, CCND1, NAT1, XPA, KIAA1143, ITGB5, BBC3, ACADSB, LRBA, CAMK2N1, ROGDI, HMGCL, TFF3, ST6GALNAC2, ECM1, TCEAL1, ISOC1, TRAF5,
CACNA2D2, LRRC17, HSPA1B, C1orf21, EEF1A2, PLAAT4, DLG3, DNAL1, RILPL2, GLUD1, IGFBP4, CYB5R1, CROT, TMEM101, NPY1R, PINK1, SEC24C, TJP3, RAB31, TSPAN1, CSNK1A1, GATA3, QDPR, FUT8, ALCAM,
SLC39A6, CHAD, C4A, FCGRT, FGD3, ANXA9, DBNDD2, GLUL, DUSP4, C4B, ADIRF, TAF1C, RPLP1, ZCCHC24, ELP2, AC024270.1, SHROOM3, SEC14L2, TFF1, MORF4L2, GPD1L, PIGT, PTP4A2, CRIM1, GJA1,
ABCD3, SSBP2, LRIG1, SNX1, NAV1, SCUBE2, ARB2A, NHERF1, CELSR2, FBP1, XBP1, UQCRQ, RNASE4, DNAJC12, NEIL1, H2BC5, MIPEP, CYBRD1, PURA, RASA1, PTPRT, BMPR1B, TSPAN13, AGR2, STARD10,
IMPACT, DCTD, RNF123, ABCA3, SREBF1, TCEAL3, PPP2R5A, IL6ST, KRT18, BTF3, SEMA3C, SIAH2, AIG1, SDC4, LDLRAD4, CREBBP, UGCG, PRKAR1A, DPP6, IRX5, CRIP2, TGFB3, TBC1D9, SUSD3, SULF2,
AZGP1, TSPAN15, PRR15L, PABIR2, PLAT, H2AZ2
